GO term: acetylcholine:proton antiporter activity
Species: Danio rerio
Database: Gene Ontology annotations
Description: Enables the transfer of a solute or solutes from one side of a membrane to the other according to the reaction: H+(out) + acetylcholine(in) = H+(in) + acetylcholine(out).
Identifier: GO:0005278
Synonyms: acetylcholine:hydrogen antiporter activity
Parent terms: is a acetylcholine transmembrane transporter activity; is a proton transmembrane transporter activity; is a antiporter activity
Aspect: molecular function
Evidence codes: IBA biological aspect of ancestor

Genes annotated directly (2):
- slc18a3a (solute carrier family 18 member 3a): enables, IBA
- slc18a3b (solute carrier family 18 member 3b): enables, IBA
